PMC7531038 F6
Homo sapiens, Enrichr library PFOCR Pathways 2023

Study: PMC7531038
Set type: genes read from a pathway figure of a published paper
Resource: https://pfocr.wikipathways.org/

Genes (23):
C3, CCL12, CCL2, CD44, CXCL16, FOS, IL6, JUN, MAP2K4, MMP1, MMP13, MMP1A, MMP2, MMP3, NFKBIA, SMAD2, SMAD4, SP1, TAB1, TGFBI, TGFBR2, TLR2, TLR4
